regulation of cyclin-dependent protein serine/threonine kinase activity
Candida tropicalis MYA-3404, Gene Ontology annotations

Any process that modulates the frequency, rate or extent of cyclin-dependent protein serine/threonine kinase activity.

Identifier: GO:0000079
Synonyms: regulation of CDK activity
Parent terms: is a regulation of protein serine/threonine kinase activity
Aspect: biological process
Evidence codes: IEA electronic annotation

Genes annotated directly: acts upstream of or within, IEA (14):
PCL1, PCL7, PCL2, CLB2, CLG1, SSN8, CCN1, BUR2, CTRG_04588, HGC1, CLB4, CTRG_05970, CTRG_04752, CTRG_02552
